Organism: Danio rerio
Source: FishEnrichr library Phenotype GeneRIF Predicted zscore
Set type: genes predicted for the term from their co-expression with genes already linked to it

Genes (61):
- ajuba (ajuba LIM protein)
- akap12b (A-kinase anchoring protein 12b)
- amotl2a (angiomotin like 2a)
- apela (apelin receptor early endogenous ligand)
- arf1 (ARF GTPase 1)
- asb11 (ankyrin repeat and SOCS box containing 11)
- bms1 (BMS1 ribosome biogenesis factor)
- ccnd1 (cyclin D1)
- cxcr4a (C-X-C motif chemokine receptor 4a)
- ddx27 (DEAD-box helicase 27)
- ddx39ab (DExD-box helicase 39Ab)
- dkc1 (dyskerin pseudouridine synthase 1)
- dvl2 (dishevelled segment polarity protein 2)
- ehd1b (EH domain containing 1b)
- elavl1a (ELAV like RNA binding protein 1a)
- esco2 (establishment of sister chromatid cohesion N-acetyltransferase 2)
- etv4 (ETS variant transcription factor 4)
- ezh2 (enhancer of zeste 2 polycomb repressive complex 2 subunit)
- fbl (fibrillarin rRNA 2'-O-methyltransferase)
- fgf3 (fibroblast growth factor 3)
- fzd7b (frizzled class receptor 7b)
- gata6 (GATA binding protein 6)
- gpc4 (glypican 4)
- hdac1 (histone deacetylase 1)
- hspb1 (heat shock protein family B (small) member 1)
- id1 (inhibitor of DNA binding 1, HLH protein)
- itga5 (integrin subunit alpha 5)
- kri1 (KRI1 homolog)
- lfng (LFNG O-fucosylpeptide 3-beta-N-acetylglucosaminyltransferase)
- mapk14a (mitogen-activated protein kinase 14a)
- mych (myelocytomatosis oncogene homolog)
- ncaph (non-SMC condensin I complex, subunit H)
- nipblb (NIPBL cohesin loading factor b)
- nppb (natriuretic peptide B)
- nusap1 (nucleolar and spindle associated protein 1)
- plxnb2a.1 (plexin b2a, tandem duplicate 1)
- pnn (pinin, desmosome associated protein)
- pou5f3 (POU domain, class 5, transcription factor 3)
- rab11a (RAB11a, member RAS oncogene family)
- rac1a (Rac family small GTPase 1a)
- rbmx (RNA binding motif protein X-linked)
- rock2a (rho-associated, coiled-coil containing protein kinase 2a)
- ror2 (receptor tyrosine kinase-like orphan receptor 2)
- ryk (receptor like tyrosine kinase)
- sae1 (SUMO1 activating enzyme subunit 1)
- sfrp1a (secreted frizzled-related protein 1a)
- slc43a1a (solute carrier family 43 member 1a)
- smo (smoothened, frizzled class receptor)
- snai1a (snail family zinc finger 1a)
- snu13b (SNU13 homolog, small nuclear ribonucleoprotein b (U4/U6.U5))
- ssrp1a (structure specific recognition protein 1a)
- stm (starmaker)
- tbx16 (T-box transcription factor 16)
- tdgf1 (teratocarcinoma-derived growth factor 1)
- tnnt2a (troponin T type 2a (cardiac))
- tp53 (tumor protein p53)
- vox (ventral homeobox)
- vrtn (vertebrae development associated)
- wls (Wnt ligand secretion mediator)
- yap1 (Yes1 associated transcriptional regulator)
- ybx1 (Y box binding protein 1)

Set: otic vesicle development
